# gamma-tubulin ring complex

Organism: Gallus gallus
Source: Gene Ontology annotations
Aspect: cellular component
Evidence codes: IBA biological aspect of ancestor; IEA electronic annotation

A complex of gamma tubulin and associated proteins thought to be formed by multimerization of gamma-tubulin small complexes. An example of this structure is found in Schizosaccharomyces pombe.

Genes annotated directly (5):
- TUBGCP6 (tubulin gamma complex associated protein 6): part of, IEA
- MZT1 (mitotic spindle organizing protein 1): part of, IEA; IBA
- TUBGCP5 (tubulin gamma complex associated protein 5): part of, IEA
- NME7 (NME/NM23 family member 7): part of, IEA
- CDK5RAP2 (CDK5 regulatory subunit associated protein 2): colocalizes with, IEA

Identifier: GO:0000931
Synonyms: gamma-TuRC
Parent terms: is a gamma-tubulin complex
